Spontaneous Skin Ulceration MP:0001209
Mus musculus, Enrichr library MGI Mammalian Phenotype Level 4 2024

Set type: genes associated with a phenotype
Resource: http://www.informatics.jax.org/

Genes (23):
Itgb2, Ptch2, Ikbkg, Fads2, Rbl1, Rbm38, Plcb3, TP63, Col5a2, Mims2, Lamc2, Scd1, Fn1, Clic4, Ptpn6, Errfi1, E2f4, Ahr, Nfkbiz, Sting1, Neil1, Naglu, Nfkbia
